Ulk3
Mus musculus, miEAA, miRTarBase mature

microRNAs (5):
mmu-miR-181b-5p, mmu-miR-377-3p, mmu-miR-362-3p, mmu-miR-329-3p, mmu-miR-5113
